Organism: Homo sapiens
Source: GenCC gene-disease validity submissions

Genes (2):
- NODAL (nodal growth differentiation factor): definitive (autosomal dominant, ClinGen) PMID:12231623 PMID:17287255
- ZIC3 (Zic family zinc finger 3): definitive (x-linked, ClinGen) PMID:11959836 PMID:14681828

Disease: congenital heart disease with heterotaxy syndrome
Identifier: MONDO:1060197
